interleukin-20 binding
Xenopus tropicalis, Gene Ontology annotations

Binding to interleukin-20.

Identifier: GO:0042015
Synonyms: IL-20 binding
Parent terms: is a cytokine binding
Aspect: molecular function
Evidence codes: IBA biological aspect of ancestor

Genes annotated directly (1):
- il20rb (interleukin 20 receptor subunit beta): enables, IBA
